Organism: Danio rerio
Source: Alliance of Genome Resources disease annotations
Evidence codes: IEA electronic annotation

Associated genes (2):
- zfpm2a (zinc finger protein, FOG family member 2a): implicated via orthology, IEA based on ZFPM2 (Hsa)
- zfpm2b (zinc finger protein, FOG family member 2b): implicated via orthology, IEA based on ZFPM2 (Hsa)

Disease: 46,XY sex reversal 9
A 46 XY sex reversal characterized by an XY karyotype, phenotypically female genitalia and failure to develop secondary sexual characteristics at puberty including menstruation that has material basis in heterozygous mutation in the ZFPM2 gene on chromosome 8q23.1.
Identifier: DOID:0111770
Synonyms: 46,XY sex reversal, ZFPM2-related; SRXY9
Parent terms: is a autosomal dominant disease; is a 46,XY complete gonadal dysgenesis
